Compound: kinetin
Species: Homo sapiens
Database: DSigDB
Evidence: PubChem bioassay activity

Targets (3):
- ROCK2 (Rho associated coiled-coil containing protein kinase 2)
- TSHR (thyroid stimulating hormone receptor): Potency 5.0119 uM
- CYP1A2 (cytochrome P450 family 1 subfamily A member 2)
